Organism: Homo sapiens
Source: Enrichr library BioPlex 2017
Set type: proteins that physically interact with the named protein or belong to its complex
Resource: http://bioplex.hms.harvard.edu/

Genes (12):
- GRPR (gastrin releasing peptide receptor)
- ITGB1 (integrin subunit beta 1)
- SNX27 (sorting nexin 27)
- VIPR2 (vasoactive intestinal peptide receptor 2)
- REEP6 (receptor accessory protein 6)
- SLC22A9 (solute carrier family 22 member 9)
- VSIG1 (V-set and immunoglobulin domain containing 1)
- YIPF3 (Yip1 domain family member 3)
- VSIG2 (V-set and immunoglobulin domain containing 2)
- SCN2B (sodium voltage-gated channel beta subunit 2)
- TSPAN6 (tetraspanin 6)
- MUC15 (mucin 15, cell surface associated)

Gene set: CDS1
